Factor: Q02080 (part 2 of 4)
Species: Homo sapiens
Database: GTRD 20.06
Method: at least one ChIP-seq meta-cluster of the factor in the promoter, -1000 to +100 bp from the transcription start site

Bound genes, continued:
TMEM123, DCLRE1A, GSE1, THG1L, TRAF1, ENSG00000231310, MYNN, ABCA6, PKN3, DENND1B, TCFL5, DAB2IP, ARHGEF9, HSPD1, ENSG00000255254, AL158211.2, EFNA5, NPLOC4, NDUFAF7, CAMK2G, UBA5, CHMP7, SFT2D2, TAGAP, ITSN2,
DLEU2, DRAM2, MDH2, TMEM271, HIF1A-AS3, MAP1A, ATN1, LINC00426, ENSG00000231398, CCDC102A, RABGGTA, CCT8, ADGRL1-AS1, INTS8, RUBCNL, AL451042.1, AKAP2, ADAR, RPL6, STK40, GARNL3, RPS12, CDK4, ZEB2-AS1, AL157937.1,
ZBTB45, ARMC1, CDK7, CSNK1G2, ENSG00000260240, CA13, RPL31, DENND5B, CPEB2-DT, BTBD10, SESN3, UTP6, ENSG00000256500, SPRED1, PRR5L, TTC14, MIR3190, SBNO1, TYSND1, ZNF567, ITGAV, RNA5SP283, TCF4, GLUD1P2, RNU6-1209P,
ENSG00000255864, BROX, AL353708.3, CLUH, FBXO24, PDZD11, RNF216P1, TBC1D13, DDX1, CDKL3, LINC02947, DNAI4, TMX3, FO704657.1, ID3, DCP1B, LINC02166, RND1, PRR5, CSF2RB, TPD52, ZDHHC4, AKAP3, AC245140.2, ENSG00000252211,
LINC01483, HCG22, DZANK1, H3C11, SRD5A3, CEP250, PDCD1, HMGN4, FAM218A, SMARCAD1-DT, ZNF227, INPP4A, ARMCX5, MCC, IPO11, SUCLG2-DT, ZSCAN20, FGD5-AS1, LASP1, ACTL6A, ZWINT, MANSC1, AL450344.3, AKR1D1, CPEB1,
MCOLN2, PCDH12, ODAPH, H2AC14, EIF4A3, SLC24A1, TRAK2, AC009961.1, ZDHHC21, RPL18P4, AC022098.4, RN7SL482P, CD53, SNAPC4, ENSG00000275613, IRF2, CD79B, NKIRAS2, GABARAPL2, EOLA2, KCNN3, HCK, SYT16, UBL3, WDR75,
ENSG00000253234, ATP5MF, PRAMENP, H4C1, ENTR1, RPL17P43, COL12A1, FERMT3, AC068898.1, JPX, TUBA1B, KANK2, ENSG00000255045, AL161729.2, TMPRSS15, RILPL2, PGBD3P4, FBXL5, MIR4767, ZNF260, MPHOSPH6, RRS1-DT, ATP8B3, CTBP1-DT, GJA1,
MIR3199-2, BET1L, ACSS1, ZC3H7A, NUB1, ARHGAP11A, AC122688.2, ICE2, NEURL2, HMGCL, PWWP3A, LOC124901355, ITGA3, ENSG00000225205, LINC02168, BRMS1L, TES, REV3L, H4C12, ADGRE5, MYO1G, ENSG00000227745, MPPED2, AL354707.1, SLC44A1,
AAAS, FBXO11, ZNF644, ENSG00000215720, HSF4, AP000235.1, IPO13, DNAH12, STRC, RREB1, ZNF143-AS1, ENSG00000279581, ENSG00000259003, TWF1, AC246785.3, ENSG00000258504, AMZ2P1, STX16-NPEPL1, GMFB, EIF4G1, LINC03034, ENSG00000230312, ZNF638, BAG2, TBL1XR1,
ARNT, VWA7, MICU1, CTDP1, PAWR, SARAF, VEPH1, CFAP73, TM4SF19-AS1, ZNF33B, ENSG00000258957, LINC00547, RAC1, TSTD3, LINC02985, SNHG8, USP15, AL163192.1, MCM8, TMEM53, MYLK3, CYCS, KDM2B, MYRIP, CHEK2,
SIRPA, TAF1D, ENSG00000267145, RPS29, ETFA, AC243960.3, RBIS, KCTD10, ENSG00000262803, SNORD27, ITGB8, MRPL41, RPS26P9, FRMD3, NARS2-AS1, ATP6V0A1, NOP14, AC104695.4, ENSG00000169093, TM9SF3, SLC35D1, RN7SKP276, DPYD, CLASP2, PHKG1,
ECM2, KAT7, THOC1, AL133304.2, ITGA1, ZNF548, VTRNA2-2P, CREBZF, AC015849.2, CCHCR1, ADGRL2, EHD4, NUFIP2, TCEA1, COIL, ENSG00000267228, FYTTD1, LINC02420, LY9, MIR4655, PPIAP51, IGHMBP2, LINC02724, GANC, MLKL,
BTF3L4, TMEM41A, AC068473.5, EFCAB7, NKAPP1, PORCN, GTF3C2, C17orf67, CEBPE, REXO4, MIR634, RNF216, LOC100130357, TMEM208, AC018450.1, TASL, ENSG00000224579, ENSG00000254607, BCL6, RSAD1, RGCC, CASC3, ENSG00000272523, MIR765, CERS4,
DHFR2, LOC646012, ENSG00000279865, TCP11L1, ENSG00000249372, LOC107986277, PPP4R3B-DT, FOXP2, EED, RBM25, MTUS1, OS9, TMEM123-DT, CEP85L, MIR100HG, NEK4, NCBP2, NIFK-AS1, BYSL, ZNF793, ANP32AP1, C4orf54, IDI1, CEP63, PAIP1,
PRAF2, USF1, PFKL, TRMT10B, BTNL12P, DNAJC10, KLHDC3, ATF5, TXNL4A, ERG28, AP003174.1, CDK17, ENSG00000255267, ENSG00000261553, CFAP69P1, USP7, TSNAX-DISC1, LATS1, PLEKHM3, PARP12, CRTAP, MVB12A, AC009097.3, AL137002.1, PIGU,
COLGALT1, M6PR, RPS6KA1, MYOZ1, LOC105371773, NCAPH, ARHGAP21, LYN, SNORD59A, ENSG00000273860, AC130371.1, ENSG00000272969, ERVK3-1, TMEM168, ENSG00000275163, EMC8, AL691403.2, HJV, ANGPTL6, DCTN5, RNF114, AC099554.1, SYBU, MBD6, MAN1C1,
CBR3-AS1, MCTS1, CCDC12, AC005606.2, CFL1, ENSG00000145391, NAA15, HDAC5, FBXL20, LOC107984948, IGHV7-81, DRC3, GHET1, ODC1, LINC02018, ANKRD49, RHOF, ENSG00000273272, LAMTOR4, ZBTB41, AC003991.1, PRIM2, PRKAG1, NSL1, ZNF286A,
ABL1, IGHV5-78, CNIH3, CHRM1, LINC00309, ITFG1, SCARNA13, CNST, ENSG00000275980, IFT52, AJM1, FXYD1, CUL5, AC135782.3, MIR620, TRIM38, TUBB4B, RPS5P5, KIF13A, SLC36A4, SULT1A1, NEMP2, NORAD, TMEM246-AS1, BRI3,
ENSG00000197099, AMN1-AS1, LEMD2, DHX58, TBXT, CDC16, PALB2, KLHL5, ENSG00000183674, ACOT8, KLK15, GABPA, TGFB2, NUP205, NDUFB3, APOBEC3H, MEMO1, ITPKB, WWTR1, DMAP1, WDR87, CCNH, CHMP4A, GAD1, PICALM,
AL358933.1, TRIM54, LINC01569, UBXN7-AS1, RWDD2B, ENSG00000238132, ITPRIP, TBC1D14, ZNF2, ANTXR2, GLYATL1-AS1, FBXO45, Metazoa_SRP, RPSAP31, ZNF224, DENND10, DLG4, LINC02569, ENSG00000235647, ZNF649-AS1, GNAL, ENSG00000228261, EVI2B, CIPC, ENSG00000230820,
H2AC12, MRPS18B, CANT1, LARP4, KDM1A, SNORD12C, PTPN6, WDTC1, SLC38A9, TFIP11-DT, MON2, DPP6, RAD51B, ENSG00000213036, APBB1, C10orf88, FANCL, FABP5P3, AP000757.2, ZNF668, GUCY1A1, AC051619.6, ENSG00000234283, MYEOV, SHB,
ACOXL, AC010907.2, RPL12P12, ANAPC11, EPS15-AS1, STRADB, SLC35A4, ZNF252P, ENSG00000260352, BGLAP, ASF1A, ENSG00000244573, PEX3, MTRR, EP300, AL158211.3, AC009309.1, BLOC1S6, ACAP2, STK17B, ENSG00000283635, ANKRD11-AS2, LY6G5C, TNFRSF18, AC005757.1,
INO80B, STAMBPL1, HSD17B1-AS1, KCNMB4, SYS1, COG7, AC008443.4, HSD17B11, PSD3, PDCL3, ENSG00000233672, GLYATL2, RNU6-918P, DGKD, ENSG00000231802, DDHD1-DT, AC010271.2, KCNAB2, INIP, AL033528.2, DACT3, LINC02614, XYLT1, AC003043.1, ENSG00000255439,
AC012181.1, ENSG00000229666, KCNMA1-AS2, CD27-AS1, PGM5P2, RPL32P3, ARID5B, ZNF569, ENSG00000256632, OSGIN1, PSMD14-DT, IFNLR1, SIK3, AP001437.1, IGLVI-70, ASPSCR1, MYADM, VPREB1, FEZ2, CREB5, LMAN2, JADE1, CRYGEP, MAPK10, PDE6B,
DCTPP1, ZNF281, MIR8064, MSX1, HYCC2, ENSG00000255311, PIK3CD-AS1, PSMD13, PVRIG, SLC17A5, OAS2, KRT42P, CCDC169-SOHLH2, PPIG, ENSG00000215878, SOS1, NUP88, AL359878.1, LOC124904522, ANXA4, AP001180.2, ENSG00000257514, MYD88, PRPF31, ENSG00000280261,
LINC03062, CHEK1, CCDC51, ATRX, ENSG00000251298, INO80, RPS18, MIR5695, SYCE2, INSR, DNAJC6, ZNF461, ZC3H4, NSFL1C, SAYSD1, ACTR2, POLRMT, RPLP2, C12orf42, CDC14A, PLA2G12A, NUDCD2, HDAC6, ALG1L9P, DDX11,
ENSG00000251569, COMMD6, MRPL16, DARS1-AS1, MINDY3, ENSG00000244627, BTNL8, GOLIM4, CD27, SERBP1, RNU6-914P, ENSG00000279356, CCDC146, MMS22L, ENSG00000270889, SLC25A15, WTAP, SLC7A11, HDAC10, VDR, EIF3E, DTWD1, MACO1, PRDM2, ANGEL2,
LINC02363, SPRR2A, LINC02112, FPR1, RRAGD, ZNF280D, GDA, LOC101928782, GPR6, TUBGCP5, CEP57, ZNF337, PEA15, LIPH, AC008652.1, PGAM5, C11orf24, SERPINE2, LMNA, TOP3B, CD55, RBM20, RWDD1, EFHD2, ATP5F1B,
EIF4ENIF1, ENSG00000228118, LYPLAL1, ANXA2R, NAB2, NME7, KCTD6, IGHM, EXOC4, C5AR1, PIAS2, ZNF621, POLD4, DNASE1L3, ENSG00000276089, LONP2, UBE2W, NAE1, PLBD1, LSAMP, NAPSB, LSP1, H3C12, MAP2K7, CMC1,
CFAP251, AL133330.1, CCDC126, TECPR2, RBAK-RBAKDN, DIS3L2, CD28, FRG1HP, RNU6-7, SPIB, FCRL5, ENSG00000267001, RGS9, ENSG00000254453, MIATNB, LEPROT, SEMA3A, ENSG00000232298, ILF3-DT, ZBTB26, AC008735.2, SETBP1, ARHGAP1, PRDX5, TRAJ47,
PELI2, RNF157, UCHL5, LINC02022, MIR3681HG, IGF2BP2-AS1, MIR193B, BACE2, FCRLA, BCL11A, KDM3A, CFAP210, WRAP53, HAX1, H2AC17, ZNF710, JMJD8, SYT5, SLC4A7, CSDC2, LINC01686, FAM32A, SLC1A2, AQP1, RFX3,
DTX1, ENSG00000266969, HEXIM2, CCDC191, AC116366.1, RNF44, SNHG3, CHST11, KCNQ2, ENSG00000257303, SNX12, IL6ST, LINC02762, HBP1, Telomerase-vert, QRSL1, YWHAZ, RND3, SLC39A6, RNA5SP299, BBS5, AKT2, ENSG00000225173, IQGAP2, ZNF596,
SLC12A4, CDK10, ENSG00000257878, AC002456.1, STK4-DT, IRF5, GLUD1P3, KCTD16, HADHB, CPPED1, PELI3, B9D2, LPXN, MT-TA, VPS39, STAM-DT, OPA1, AFG1L, ME2, LINC01140, RIPOR1, STAG3L4, TP53, ZFYVE1, TUBB,
NAA50, MIR4715, AP002815.1, FAF2, ENSG00000250900, KANTR, METTL2B, SALL4, AOX2P, MICOS10-DT, MICOS13, NEURL1, AC068724.1, TOMM70, CREBL2, DOCK11, EXOC8, KLHL20, ICA1L, APBB1IP, RPS29P32, ENSG00000265179, LINC02846, TAS2R39, NR2C2,
DUSP12, RNU6-946P, ENSG00000231547, VPS25, PRKRIP1, ZFP36L1, CSAD, ENSG00000240050, ENSG00000260657, VMA22, NSUN3, AL031432.3, LINC01592, SEC11C, GRK6, DSP-AS1, ABCA10, LCMT1-AS1, PPAN, ENSG00000275630, MRPS30, MICF, EHMT1, RNASEH2B, CCL3L3,
YES1, SHKBP1, AC079610.1, CCNB1IP1, CARS2, TCAF1, POLA2, AC009486.1, AC064801.1, CNDP2, STRAP, MEX3C, NVL, KCNH8, GFM2, MRPS2, JRKL, ENSG00000234569, ENSG00000231544, KIF22, FCRL1, FEM1A, CRNKL1, PER1, DNAH17,
GUCD1, ARSG, GALNT3, AC074327.1, RAB11A, ALCAM, AC093249.2, AC012213.2, FRY, SPOCD1, KRABD3, CTNNA3, ATP13A1, RGS10, AICDA, ENSG00000259251, RNF145, GCH1, ENSG00000263917, NPAS1, SBF2, ENSG00000253603, MIR766, MIR4494, PTAFR,
EMSY, AC145285.3, MAP3K12, NOTCH1, SYNE1, MPEG1, COL4A2, GPBP1, LINC00652, ENSG00000243295, ENSG00000278963, RPL13A, PAFAH1B2P2, ENSG00000280365, MRPL13, ENSG00000140650, SCAF1, PCED1B-AS1, NAP1L1, CKAP4, LMF1, AC006581.1, ENSG00000271888, MIR941-1, CLEC17A,
ESYT1, LINC02863, AGBL5, TIMM29, DCLRE1C, SLC66A3, ADPRS, MT-TC, PHF23, SYT8, RB1, LMO2, CCNA2, AC005288.1, MIR320A, SPARCL1, ZNF839, PLEKHG1, ATXN1, RPS15P1, DBF4B, ARID3B, SOX18, OSER1-DT, ULK4,
ENSG00000269038, RNF111, MIR30A, ZNF395, SS18L2, MAP3K5, SNHG25, MCM4, MCM5, COMMD3-BMI1, AC008641.1, LINC00670, LINC02532, MAP4K1, IDH1-AS1, KIT, ANO10, MRPS18C, YIPF2, KMT2D, BLOC1S5, RCC1, CRK, TNKS, TEDC2-AS1,
ATP13A4, GAPDHP22, LDLRAP1, METTL9, THAP9, TAF1A, DCUN1D1, AMMECR1, MIR130AHG, PSMC1, SEC1P, LFNG, TMEM161B, NQO2-AS1, AP1B1, AIM2, NEIL1, ENSG00000274491, EXO5, UIMC1, ENSG00000237987, NID2, ENSG00000229582, EDC4, NKX3-1,
GPR183, PUM3, SLFN11, TAF1, BLTP2, KBTBD2, SNORD104, NOCT, MYO15B, AC083880.1, TMEM222, TMEM42, ENSG00000234076, CEBPB-AS1, CYP2J2, HMBOX1, SPATS2L, CEP57L1, CCDC97, NASP, RN7SL3, RB1-DT, PIEZO1, PDCL, HAPSTR1,
ZNF878, TSFM, LOC124906892, RNVU1-22, TCF3, QSOX2, RBM28, LINC02482, CRIP3, SUN2, LAIR2, HROB, CSTF1, RRN3P1, CREB3, AC021785.1, TET3, INTS9, RNU6-518P, SLC25A32, AC005920.1, TTC9C, CRLF2, ENSG00000251161, FBXO8,
OGG1, ENSG00000232334, GUK1, ENSG00000278454, ICAM2, C5orf46, ENSG00000270562, TMEM50B, TMEM143, LINC01607, MDM4, UBAP2, STK11, DGCR6L, NDUFS4, DMAC2L, IQSEC1, IRF2BP2, RPS7, VLDLR-AS1, ENSG00000270500, PLD6, RGS20, ACSBG2, MAP4K4,
AL023803.3, METTL13, LINC02099, DMTF1-AS1, PLEKHF1, HSPBAP1, FADD, ENSG00000242267, SNORA80B, PHLDB2, CDKN2C, AC010105.1, SMARCD2, MGME1, CPSF6, SOD2, TSC22D1, FRG1CP, DDAH1, LINC00486, POLR2J3-UPK3BL2, CEP295, PDXDC1, SSB, AC022784.6,
RPSA, PLA1A, OXA1L-DT, DDX3X, ENSG00000226856, TPD52L1, AC013726.1, MCCC2, PRPF6, ZSWIM5, ANKRD16, DCDC2B, ELAPOR2, MRPS25, TUBE1, TUBA4A, ERMARD, ELF1, ENSG00000231294, ALB, SLC30A6-DT, ITGB2-AS1, SLC9A1, ARHGAP31-AS1, PPP1R42,
PSMB6, ACAD9, EML3, TOMM40, TESPA1, SYNPO2L, RECQL5, ENSG00000254635, SRSF3, AL008721.2, SMARCC2, ASAP3, PRR12, BORCS7, CBY2, GABRA6, C4orf51, EFCAB13, SAMD4A, PPP1R26-AS1, PPIL2, RAP1A, PTPRB, AL512625.2, LYSMD1,
PDZRN3, ENSG00000179362, ENSG00000254887, LOC100289479, AL162741.1, ENSG00000227014, SKIC2, KPNB1, RGS5, ENSG00000279431, CKB, SAE1, GPBP1L1, HSP90B1, GUSBP1, CCDC183, ICAM1, TRBC1, LOC105373888, PPP1R16B, AAMDC, TMEM63A, ESCO2, SLC4A1AP, ENDOG,
CDS2, EIF6, LOC100130612, NUP93, TBX3, IFT25, RNA5SP388, PFKP, TRAJ8, IRX4, ASXL1, FYB1, NOL4L, AL365295.1, ZNF146, ING5, FAM78A, NPTN, TMEM9, TMPRSS3, LBR, PTPRO, NKRF, ENSG00000064489, ZNF430,
LOC105373440, RBM4, KPNA4, WDR83, SAR1B, KPNA6, GABBR1, BTBD9, AC096921.2, UBE3B, AL158055.1, PRPSAP2, UPF2, UBE2E1, GPR137, TTC17, SLC22A11, AL138831.1, ANXA3, TRIB1, NCF2, IGLV4-69, SLC35A3, MIR6853, MTMR3,
TSGA10, EP400P1, AC134682.1, C15orf61, ENSG00000250222, RTN3, PHTF1, ENSG00000272446, CD36, ENSG00000280734, ZNF365, FCHSD2, E2F5, LINC02987, EGLN3, ENSG00000234703, MED22, ENSG00000249786, CTTNBP2, HNRNPAB, ENSG00000260233, ADPGK, NMI, ASCC1, ENSG00000235734,
SMIM20, ENSG00000224093, ENSG00000253582, GTF3C5, AC068790.7, GLT8D2, ADGRA1, PC, LY6K, GSTM4, ACSF3, AL355073.1, SMAP2, SASH3, TMED1, MZF1, SLC25A10, PRUNE2, NIPA1, ENSG00000266913, BBLN, PARGP1, TOMM6, RMDN1, DYM-AS1,
ZNF26, CCNT1, IDH3B, PLEKHG3, LOC124906013, ZPBP, ENSG00000255760, AAR2, MGAT1, PRKD3, TPD52L2, EEF1B2, ANKRD34A, AC007639.1, ARHGAP30, EIF2B5, TMEM52B, PACSIN2, MSTO1, WDR77, PRDM1, MAML3, COQ7, EXOSC3, ENSG00000253630,
SLC1A1, HTRA2, PXMP2, LOC124901405, BTRC, ZBTB44, REXO5, ENSG00000280194, FASTKD1, RNU6-2, TPO, KRCC1, ZSWIM7, FIBP, CHD6, GSN, RBMS3, CCT2, MTND4LP5, ATR, AL022157.1, GLT1D1, TMEM135, AFG2B, TTC9-DT,
LINC02831, MRPL34, CLMP, PPP4R3B, XRCC5, ST14, ZNF335, LINC02174, CTH, CRYBG2, SLC30A4, HACE1, TMEM109, HEXIM1, SPOPL, RNVU1-28, RFX5-AS1, WDR13, PEX2, DNAI3, GTPBP2, LINC02391, GTPBP1, ARSK, IGKV2-30,
S100Z, HARS2, TACR2, SH2D3A, GLMP, TNFSF8, TCHP, TTC27, ZNF561, AC131009.3, ALPK1, ANKRD54, TMEM41B, RGS14, PROSER3, RSBN1, DNAJC25-GNG10, RPS4Y1, KCTD14, TEFM, ADORA1, SNRNP40, GALNT16, FMO5, ALG8,
ZNF213, RMRP, ADAMTS7P4, STX18, CDK5, ENSG00000274075, PRUNE1, LRRC32, PURPL, POLG-DT, MTHFD1, STK11IP, SEMA5B, TIA1, FOS, C3orf38, MIPEP, TRIP4, MARK2P4, HOXB7, TMEM51-AS1, PRKAB2, ENSG00000270708, PSMB1, USP25,
MSI2, RPL21, AC132872.1, VPS26A, SNORA13, LOC124903372, RPL32, C17orf100, CFAP184-OT1, MIR4799, G6PC3, TRAJ11, AL020997.2, ENSG00000270069, TRAJ9, MIR27A, RHOBTB2, TPM3, ENSG00000268107, HHATL, TFG, RDM1, ILF2, SFSWAP, USPL1,
BCL10, JAM2, NCOA5, IGLV3-6, EIF2B3, CUL7, CFAP53, MIR3680-2, CDK2, TEX22, VPS29, LINC03052, RPL7L1, IDE, MS4A4A, PNOC, KRAS, LRRC46, CSNK1G1, NAB1, MIR941-5, FCRL2, GTF3C2-AS2, H2BC11, ELMOD3,
AC108463.2, SDHAP1, ZNF239, RN7SL863P, GEMIN8, ENSG00000245322, FOXO3, ENSG00000212555, USP49, MIR5194, ATP6V1C1, RLIM, TMEM18, APPL1, DNAJC9-AS1, CXCR4, CORO7, SH3TC1, MTCO3P47, INPP5F, DAB1, ABCD1, DIP2C, PDP1, LDLR,
CHILL1, CDC20, MKRN2OS, RPS3AP18, COG3, ZBTB20-AS5, LRP11-AS1, GNB3, ENSG00000267507, ABLIM1, LOC101929408, ATG3, MRPL18, ATAD3A, ADARB2, ENSG00000227038, ZNF532, MIR3913-1, KRTAP4-5, AC092120.1, ENSG00000246250, ZNF276, AC114488.3, MRPS31P5, ENSG00000254791,
ENSG00000266844, CXCR3, ERRFI1, POLN, NDUFB6, HLA-DRA, AL589843.1, CCDC137P1, SBDSP1, CHST7, ACKR3, CIAO3, ENSG00000231366, GDF5, AL357033.3, PAQR8, ENSG00000236847, C15orf32, STX8, CLPTM1L, POLR2I, CAMTA1, TRAF6, SRD5A3-AS1, TRIM23,
BMF, LYL1, ADGRE3, RN7SL632P, BNIP5, SLC39A13, TP53BP1, IGLL5, IL23A, MAPKBP1, FRMD4B, PRKG1, FGR, ZFR, WDR37, PACSIN1, ENSG00000225138, RUNX3, P2RX1, SLC22A15, AL645939.4, AC068898.2, ENSG00000237251, KHDC1, TRPS1,
AP5S1, NKAP, MYDGF, UMODL1, PTOV1, SBF2-AS1, ENSG00000278050, LINC02817, ATXN7L3B, ENSG00000242444, HSPH1, TBL1X, RAD51D, ZBTB20, FUBP3, ENSG00000261717, DHX8, ATXN2, LINC00513, TSACC, NHLRC2, NUBPL, MYO18A, EEIG2, CLNK,
ENSG00000261884, EEF1G, ATP5F1A, CFAP70, SNHG11, CARF, SELPLG, RPS6P17, CHSY1, AC090587.2, EXOSC9, SGMS1, LINC01641, RIMOC1, LINC02318, YTHDF2, SLC25A16, WDR38, SMG5, TPCN2, LIMD1, NDUFB7, DDX17, PAXBP1, AC138123.1,
ENSG00000141858, TAS1R3, AC114956.3, AP001189.5, ENSG00000261485, YRDC, TMEM154, PASK, AC092171.4, AC099524.1, WIPF1, PPP2R5B, HNRNPA3, RNU6-1249P, TSC22D3, HECW2, ING1, ENSG00000277072, ENSG00000224616, LINC02471, TNC, ACLY, CPSF3, AKR1B15, TDRD3,
MRPL43, ENSG00000279909, AREL1, ZNF671, ENSG00000255835, TAGAP-AS1, ESR2, POR, TOR1A, TADA3, ACAP1, NIP7, ENSG00000248101, SNORD48, NEURL1B, AC025437.3, AGGF1, LINC01095, MIDEAS, ENSG00000224187, PNO1, CTU1, TAGLN3, LINC01970, HAUS6,
AL122017.1, DNM2, LZTS2, AC002310.2, EIF3L, BTLA, MIR301A, NAXD, DNAH7, NDFIP2, AKAP1, TLNRD1, RC3H1, PARP2, AC084291.1, PCBP1, TCP11L2, BARD1, ENSG00000276991, COP1, TBC1D19, ENSG00000244265, CDK5RAP2, CNIH4, CTDSP1,
TMEM9B, MIR4435-2HG, SCARNA16, PEX12, TBXA2R, INPPL1, RAI14, SNORD26, RNU6-1322P, LINC01776, MLEC, RTN2, SACK1D, Z98752.4, TRAFD1, ENSG00000234175, ENSG00000264031, MTND4P35, NEK5, DUSP5, PIGX, IGLV7-43, TRPV3, PFPLP, AC012181.2,
CKLF, ATF3, MIR3684, MXD3, FOXN3, HCP5, MDH1B, NCBP2-AS1, AC133961.1, STOML2, FYN, POLR1A, ABCA3, RNU6-1262P, DLG2, ZNRF1, AC008507.2, DUSP2, SNAI2, SRRT, PRICKLE2-AS3, PPP3CB-AS1, ENSG00000229052, ARHGAP11B-DT, LINC00316,
AC084346.1, LINC02154, MAP4, MX2, PMEPA1, LAIR1, LGI1, HSPA4L, PUSL1, PPP1CB, EIF3F, CHORDC1, ENSG00000255234, FIRRM, ENSG00000228801, ACAD11, GNAS, RRP15, PTPA, RFXANK, FAM174B, MRPS30-DT, MORC3, ZSCAN5A, SLC9B2,
ENSG00000269243, CCDC88A, METTL25, APBA3, HCFC2, FBXW2, MAD2L1BP, NAT10, BAMBI, NKTR, ENSG00000250603, CCDC7, TBPL1, PIGO, AC026202.2, SPSB4, NECAP1, TCTN3, ANKRD55-AS1, RPL27, SLC16A13, ROCK2, PTP4A2, PAK4, LINC03016,
PLXNC1, TRIO, LRRC37A5P, DBNDD1, ENSG00000183122, KLHL21, RNF185, RAB4A-AS1, GORAB, STK17A, GPR146, NOP56, KIAA0408, CTNND1, SULF1, AGBL5-AS1, ZNF816-ZNF321P, LY96, KDM6B, FAM227B, SLC7A6OS, HPS5, SH2B1, ENSG00000118976, CEACAM7,
TBC1D22A, RRS1, ENSG00000184220, DOP1A, EFCAB11, NIPSNAP2, AL158835.2, SIAE, SECISBP2L, ENSG00000255968, AC096745.2, SPAG9, ENSG00000227925, ENSG00000280302, ZNF501, RN7SL172P, AMOTL2, IKBKE, ENSG00000236394, JDP2, AL023806.1, TJP3, B4GALT1-AS1, IGFL4, SORL1,
RIMS2, ENSG00000267022, CCDC163, SDR39U1, TFB2M, RNF123, MYO9A, DPY19L4, DCUN1D2, ISY1-RAB43, EN2, LEF1-AS1, IST1, ERCC5, TCEANC, RSPH1-DT, HSF1, DNAJB1, RESF1, LARP1B, PRKAB1, ARHGAP26, TPX2, LINC00158, FERRY3,
INO80B-WBP1, ROM1, ENSG00000159216, PHPT1, FBXO33, SEC16A, ENSG00000253186, TXLNGY, PSTPIP1, SPA17, RNU6-287P, CRYM, LSM5, CNBD2, BCL2A1, ENSG00000233720, HTR5A, TSNAX, UBE2C, RNU6-341P, NECAB3, NPSR1-AS1, GPR4, RBAK, HLA-DMA,
ACOT9, ENSG00000259522, PYURF, ENSG00000263862, RPS6P16, RNU7-27P, AC069234.1, ENSG00000257341, BLM, LINC02288, ENSG00000177337, CRLS1, CRACD, ATOSA, GM2A, AC063962.1, TAF9, HEBP2, AARS2, PIGB, RRAGC-DT, PCLAF, FAT1, MIRLET7A1HG, RN7SL774P,
MTAP, ENSG00000233975, TMEM216, CSTF3, KLF11, AC009522.1, LOC124902280, MCMBP, ENSG00000235988, AL008718.2, ENSG00000283515, MLLT3, RGS19, ENSG00000223508, CDC40, FCGR2A, HERC5, RAB5IF, CUL9, LOC105375924, AC010542.4, RIPPLY1, ARMH1, RMI1, ENSG00000266865,
AKIRIN1, PSME3IP1, RND2, LDHB, MRPS31, DNAJC7, MORN1, XKR9, B3GALNT2, LOC101929698, GSTK1, ENSG00000241641, EPN2-AS1, RN7SL145P, ZNF800, APPL2, BTN2A1, ENSG00000236617, AC087500.2, RNF103, ACVR1, SEC22C, HNRNPK, AK4, PDCD10,
ENSG00000228590, TNFSF10, NMRAL1, NDUFAB1, LOC101929104, ADCY9, SNHG10, IL3RA, ENSG00000272721, TRMT11, GALNT18, LOC124904671, FARP2, RPL17, NMT1, TMEM91, MIR4513, PRPF40B, MED23, PYM1, STIL, HAGH, MIR6747, TACC3, ENSG00000268804,
ENSG00000256594, PIBF1, AC092295.1, AC073389.1, ACADM, ENSG00000231265, FTH1, PLCB3, ENSG00000233547, ADAM10, RNF150, SOCS4, AP001469.3, CTNNBL1, WBP4, ENSG00000262810, EXD3, LMCD1, C1GALT1C1, ATAD1, RIC8A, NOXO1, ENSG00000272524, VPREB3, FBXO16,
LRRC8C-DT, NDUFB9, HERPUD2-AS1, TTLL11, ITGAM, CIAO2B, PEX13, SYNE3-AS1, SUN3, AC018653.1, B4GALT1, RNF11, ZHX1-C8orf76, ENSG00000249776, SLC27A1, GSPT1, MARCHF1, ENSG00000270136, ANO6, VIRMA, TNFAIP8, DCUN1D4, AL450468.1, IKBIP, LDB3,
TP53TG1, RAP2C, ENSG00000254079, SNORA24, PPP1R3D, ENSG00000278013, SEPTIN4-AS1, RNA5SP42, LOC124900198, GTF2B, ENSG00000260103, APEH, ZNF292, MTG1, SRXN1, COG8, ITSN1, ENSG00000268858, USP33, BMS1P4, SLCO5A1, EZR, ENSG00000275033, SRGAP3, XXYLT1,
ENSG00000281760, LINC01359, LGALS8-AS1, DHRS4-AS1, S100PBP, ENSG00000267858, USP9X, HTR3A, LNPEP, PYCR2, USP4, ITGB1BP1, TUBGCP6, IMMP2L, CARD8-AS1, SPRYD4, FAM111B, HDLBP, MCPH1, ZNF419, RIPOR3-AS1, CYP2E1, AL356289.1, MS4A1, DUS2,
DOCK7-DT, LINC01711, B4GAT1, XRCC4, ENSG00000258311, ENSG00000249249, COQ3, CPEB1-AS1, RAB40C, ATXN1L, PPP1R12A, PRRC2C, ATP6V1A, SLC39A11, GPC5-AS1, ANXA9, ENSG00000236751, SEPTIN7P9, MPV17, LINC01460, ZNF385A, RPL23AP65, H2AC15, MTCH1, FAR1,
DCAF8-DT, MAP3K14, RNU6-867P, OGA, RNF43, ENSG00000277782, INTS5, FAM76B, TRIM22, TRAPPC13, AL158801.3, HMGN5, ENSG00000229931, SNIP1, RGS1, PSMB3, CSRNP3, LILRA4, AL034428.1, RCBTB2, AC105105.1, DR1, MTG2, ZER1, APLP1,
RN7SKP179, ZNF829, GPATCH8, VKORC1, NQO2, DNAJC8, ENSG00000233327, UBQLN4, ENSG00000261235, GNL3L, ENSG00000256725, ENSG00000259348, MIS18BP1, CKAP5, AC010768.2, ID2, SLC67A1, ENSG00000234261, LOC101927413, SLC25A18, CFAP418, FCRL6, GABPB1, LOC105370777, CASZ1,
AL049597.2, ENTPD1-AS1, DENND2B, ZFP30, ZFAND1, ARVCF, INTS14, UPF3B, HOXA-AS3, AIG1, NUDT7, ENSG00000271538, AL391069.3, DUSP15, STRBP, SNAPIN, HAMP, SNRNP27, INAVA, CCDC90B, SLC38A2-AS1, ABCA7, POLR2J4, ZFAND6, CAGE1,
ENSG00000258675, EDA2R, CCDC88C, PPP1R3G, CLIC4, CHMP5, LINC01215, CFAP20, EXOC3, ENSG00000279397, APOBR, NOA1, LINC01926, ENO1, AC020743.3, CTR9, LOC100422319, ZKSCAN2, CARHSP1, POPDC1-AS1, ZNF397, SLC25A40, ELOC, EGR4, ENSG00000234811,
DPYSL2, CORO1B, LINC02550, ZNF609, AGA, ENSG00000245526, ZNF256, ENSG00000196295, PDS5B, MCFD2, COMMD7, IGHV1-18, ISL2, AQP7, TNPO2, IPO4, AP005482.2, ARL4A, RPS19BP1, TREX1, KLHL9, RPS3, ENSG00000255236, DAZAP2, AC136475.3,
PPHLN1, ENSG00000233396, R3HDM2, SYT12, BPNT1, CFAP52, AL008635.1, FIZ1, MOSMO, CALCOCO2, OLMALINC, SERP1, DDX55, TTLL12, UPF1, COG2, AC079305.1, NIF3L1, PHF21A, MAP3K4, KEL, LINC02815, ENSG00000206145, MGP, PTGES3L-AARSD1,
DLGAP4, GRAMD4, PLCXD1, PLXNA2, ENSG00000227028, TARS1, TENT4B, COPS4, CS, RPL31P29, LARP7, MAFA, KBTBD8, LOC107985688, SETD1B, CDKL1, TLCD3B, CUX2, ENSG00000217539, COMMD3, NEDD4L, ENSG00000232063, CHRNA5, POLA1, AC108136.1,
LIPC, ENSG00000235366, MIR4527HG, TUBA4B, CROCC, AC011498.3, SMG1P3, SRRM2, IL5, IPO8, CYLD, NEURL3, MIR4674, SMTNL1, AP005131.2, AC068205.1, IFT57, MIR17HG, LETMD1, MPC2, ITPR1-DT, ENSG00000259918, WDR27, TRIM56, DCAF12,
AC018607.1, RNF187, LOC124900212, SLC25A27, REPS1, ENSG00000231304, ENSG00000232104, STAMBP, SAMD4B, MBD4, ANKRD24, UNC13D, BCS1L, SHC4, TBP, LINC02090, AC027682.4, ZFP1, NDEL1, INTS6, ACTN1, CMIP, AC022364.1, TAS1R1, SREK1IP1
